WIZ (WIZ zinc finger)
Homo sapiens, ChEA3 tissue library, breast

Content: genes co-expressed with the factor in samples of this tissue

Co-expressed genes (300):
CHERP, ZNF865, SCAF1, BRD4, RAVER1, MAP1S, SF3A2, PTPN23, NOTCH3, SMARCA4, MAP2K7, ATN1, NCOR2, FKBP8, EPN1, FBRSL1, TCF3, PIP5K1C, POLRMT, SAMD1, TBC1D10B, CIC, PLEKHM2, RAB11B, SIX5,
INTS1, DCAF15, CARM1, PRR12, MAP3K11, FIZ1, ZNF213, MAU2, TNPO2, GLIS2, CEP170B, BTBD2, ZNF358, NFIC, FZR1, SSBP4, PRRC2A, MIDN, MED16, SNAPC4, ZNF628, HSF1, MED25, ZNF777, ADGRL1,
PRKCSH, PHRF1, TYK2, STK25, TMEM161A, SLC38A10, ERF, CC2D1A, FBXL19, LZTS2, BAG6, FAAP100, KHSRP, ZC3H3, ZMIZ2, PAK4, IRF2BP1, ARHGDIA, ATP13A1, BICRA, KLC2, SH3GL1, LRP3, PIK3R2, RAI1,
CAPN15, STRN4, PELP1, AHDC1, PACS2, MTA1, GAA, SKI, MGRN1, SCRIB, SAMD4B, PPAN-P2RY11, TNRC18, MLLT1, MIER2, NPRL3, FOXP4, INF2, KMT2B, CDC42EP1, LMF2, HGS, ABHD17A, SELENON, ZBTB7A,
PPP1R12C, RP11-958N24.1, INPP5E, EHMT2, SYMPK, TAF6, NACC1, FBXO46, GNA11, WDR24, RFNG, ZNF598, DMWD, TBL3, LTBP3, ZNF316, ZC3H4, SBNO2, ZC3H7B, HCFC1, FAM234A, TBKBP1, PKD1P1, SCAP, GRAMD1A,
WDTC1, GSK3A, TMEM259, PCNX3, ATP13A2, CPTP, AGRN, AGAP3, DUS1L, ZNF282, NSMF, WDR81, SCAMP4, PTBP1, CLCN7, BAHCC1, NUMBL, VPS51, ZYX, PKD1P6, MAP3K6, VARS1, MBD3, DOCK6, CSNK1G2,
NEURL4, BCAR1, MIB2, ZBTB45, CEP131, FBXW5, RNF44, TAB1, PIAS4, DGKZ, NCKAP5L, UBALD1, CIZ1, AP2A1, RNPEPL1, ANKRD11, FASTK, TAF1C, SRF, MEN1, PLPPR2, SORBS3, RERE, CAMTA2, CCDC97,
DOT1L, ARMC5, REPIN1, ZNF205, RUSF1, AP3D1, ZDHHC8, BCL9L, PLEKHH3, KRABD3, COL18A1, CHPF, GATAD2A, TESK1, CLPTM1, CASKIN2, RING1, ANAPC2, NUCB1, GPSM1, RHOT2, PKD1, SLC4A2, DNM2, ATXN2L,
AMDHD2, TMEM184B, TEAD3, LRCH4, DMPK, FRMD8, PIGQ, ZNF444, XAB2, RFX1, CTBP1, ZNF787, FBRS, SLC2A4RG, CAMSAP3, TRABD, CYB5R3, PFKL, ZSWIM4, B4GALT2, SGSH, FHIP2B, ARHGEF17, GIT1, STK11,
EML3, PACS1, PRXL2B, RP11-1212A22.1, TRMT2A, CLASRP, LRFN4, EDC4, AKT1S1, LRP5, PPARD, SMPD4, INPPL1, KCTD13, CSNK1D, PHETA1, NELFB, PWWP2B, RNF31, PLD3, SRCAP, PRAG1, RAD23A, MAN2B1, FLYWCH1,
DHX34, GPAA1, SPPL2B, SLC39A13, ZDHHC1, CAPN10, SHKBP1, CTIF, MCRIP1, NOC4L, ACTN4, ATG2A, TECPR1, MARK4, DAZAP1, PTOV1, MEX3D, LZTR1, CABIN1, PML, PLXNB2, DVL1, TMEM214, TTYH3, TICAM1,
AP5B1, ZNF219, GMEB2, SUPT5H, HECTD3, ARHGEF10L, BCL3, PGAP6, C1orf159, ARHGAP33, HDAC7, GTPBP3, POLD1, OBSL1, AKAP8L, PPP1R37, SLC27A1, ZNF579, ZNF653, TELO2, ANO8, CPSF1, MAPK7, WDR6, TECR
